Organism: Xenopus tropicalis
Source: Gene Ontology annotations
Aspect: biological process
Evidence codes: IBA biological aspect of ancestor

Genes annotated directly: involved in, IBA (6):
mhc2-dma, LOC105948244, mhc2-daa, mhc2-dab, LOC108645255, mhc2-dcb

GO term: peptide antigen assembly with MHC class II protein complex
The binding of a peptide to the antigen binding groove of an MHC class II protein complex.
Identifier: GO:0002503
Parent terms: is a peptide antigen assembly with MHC protein complex; part of MHC class II protein complex assembly; part of antigen processing and presentation of peptide antigen via MHC class II
